cellular aldehyde metabolic process (GO:0006081)
Mus musculus, miEAA, GO Annotations indirect mature

microRNAs (7):
mmu-miR-149-5p, mmu-miR-181a-5p, mmu-miR-19b-3p, mmu-miR-301b-3p, mmu-miR-34b-5p, mmu-miR-362-5p, mmu-miR-9-5p
